# Duane-radial ray syndrome

Organism: Homo sapiens
Source: Enrichr library Rare Diseases AutoRIF Gene Lists
Set type: genes associated with a disease
Resource: https://amp.pharm.mssm.edu/geneshot/

Genes (80):
ADNP, ARC, ASPH, BCAS4, BMP4, BOLL, C2, C3, CA8, CDH7, CHD7, CHN1, CHRNB3, CLDN5, CLVS1, COIL, COL25A1, CPA2, CPA4, CPA6, CXCL12, DCC, DLL3, DMD, DPM1,
DPT, DUSP22, ECEL1, EPHA4, EYA1, FGF13, FOXC1, FOXF2, FOXL2, FOXQ1, HGF, HLX, HOXA1, HOXB1, JAG1, KIF21A, L1CAM, LRP5, LRP6, MAFB, MAPK1, MECP2, MOCS3, MSN, NR4A3,
NUCLEOLIN, PAX2, PCDH17, PHOX2A, PPARA, PTPRN2, RAB2B, RAD51, REN, RNF34, ROBO3, SALL1, SALL4, SEMA3A, SEMA3E, SNAP29, STH, TBX5, TLE5, TUBB2B, TUBB3, TUBB6, UBA2, VIP, WNT1,
WNT3, WNT4, WNT5A, WNT7A, XIRP2
